Organism: Candida tropicalis MYA-3404
Source: Gene Ontology annotations
Aspect: molecular function
Evidence codes: IEA electronic annotation

Genes annotated directly (3):
- CTRG_03052: enables, IEA
- LIP1 (Lip1p): enables, IEA
- CTRG_03885 (uncharacterized protein): enables, IEA

Further genes annotated to more specific terms (19):
PLC2, CTRG_02897, PLB4.5, CTRG_02799, CTRG_02895, CTRG_04313, CTRG_02896, PLB3, PLB5, SPO1, CTRG_02964, PLD1, CTRG_02894, CTRG_01633, ATG15, LIP7, DOA1, PLC1, CTRG_00033

GO term: lipase activity
Catalysis of the hydrolysis of a lipid.
Identifier: GO:0016298
Parent terms: is a hydrolase activity, acting on ester bonds
Child terms with annotated genes: triacylglycerol lipase activity (8); phospholipase activity (14)
